# cap-dependent translational initiation (GO:0002191)

Organism: Drosophila melanogaster
Source: FlyEnrichr library GO Biological Process GeneRIF
Set type: genes linked to the term through PubMed papers that mention both

Genes (15):
- bcd (bicoid)
- Thor (thor)
- InR (Insulin-like receptor)
- eIF4E3 (eukaryotic translation initiation factor 4E3)
- hid (head involution defective)
- dpp (decapentaplegic)
- cad (caudal)
- DENR (Density regulated protein)
- Gcn2 (Gcn2)
- crc (cryptocephal)
- eIF4A (eukaryotic translation initiation factor 4A)
- skl (sickle)
- mxt (mextli)
- Mct1 (Monocarboxylate transporter 1)
- grim (grim)
